Organism: Homo sapiens
Source: Orphanet rare diseases and associated genes

Associated genes (1):
- IFNGR2 (interferon gamma receptor 2): disease-causing germline mutation(s)

Disease: Autosomal dominant mendelian susceptibility to mycobacterial diseases due to partial IFNgammaR2 deficiency
A rare, genetic variant of mendelian susceptibility to mycobacterial diseases (MSMD) characterized by a partial deficiency in IFN-gammaR2, leading to impaired response to IFN-gamma and, consequently, to recurrent, moderately severe infections with bacillus Calmette-Guérin (BCG) and other environmental mycobacteria (EM).
Identifier: ORPHA:319589
Parent terms: is a Autosomal dominant mendelian susceptibility to mycobacterial diseases due to a partial deficiency
